Organism: Homo sapiens
Source: miEAA, NPInter mature

microRNAs (26):
- hsa-miR-10b-3p
- hsa-miR-1248
- hsa-miR-1285-3p
- hsa-miR-1306-3p
- hsa-miR-139-3p
- hsa-miR-145-3p
- hsa-miR-149-3p
- hsa-miR-188-3p
- hsa-miR-1913
- hsa-miR-196a-3p
- hsa-miR-298
- hsa-miR-3065-3p
- hsa-miR-30c-1-3p
- hsa-miR-30c-2-3p
- hsa-miR-326
- hsa-miR-330-3p
- hsa-miR-361-3p
- hsa-miR-374b-3p
- hsa-miR-382-3p
- hsa-miR-4330
- hsa-miR-483-3p
- hsa-miR-582-3p
- hsa-miR-623
- hsa-miR-637
- hsa-miR-663b
- hsa-miR-762

microRNA set: NDRG2
